Organism: Rattus norvegicus
Source: Alliance of Genome Resources disease annotations
Evidence codes: IDA direct assay; IEA electronic annotation; IEP expression pattern

Associated genes (55):
- Adcy3 (adenylate cyclase 3): implicated via orthology, IEA based on ADCY3 (Hsa), Adcy3 (Mmu) | marker via orthology, IEA based on ADCY3 (Hsa)
- Apoa1 (apolipoprotein A1): marker, IEP PMID:20580919
- Apoa4 (apolipoprotein A4): marker, IEP PMID:20580919
- Arrb1 (arrestin, beta 1): marker via orthology, IEA based on ARRB1 (Hsa)
- Atosb (atos homolog B): marker via orthology, IEA based on ATOSB (Hsa)
- Bdnf (brain-derived neurotrophic factor): marker via orthology, IEA based on BDNF (Hsa)
- Ca1 (carbonic anhydrase 1): implicated via orthology, IEA based on Ca1 (Mmu)
- Cadm1 (cell adhesion molecule 1): marker via orthology, IEA based on CADM1 (Hsa)
- Calm2 (calmodulin 2): marker via orthology, IEA based on CALM2 (Hsa)
- Chrm2 (cholinergic receptor, muscarinic 2): marker via orthology, IEA based on CHRM2 (Hsa)
- Chrnb3 (cholinergic receptor nicotinic beta 3 subunit): marker via orthology, IEA based on CHRNB3 (Hsa)
- Cntnap2 (contactin associated protein 2): implicated via orthology, IEA based on CNTNAP2 (Hsa)
- Crtc1 (CREB regulated transcription coactivator 1): implicated via orthology, IEA based on Crtc1 (Mmu)
- Ctnnd2 (catenin delta 2): implicated via orthology, IEA based on CTNND2 (Hsa)
- Cyp2d2 (cytochrome P450, family 2, subfamily d, polypeptide 2): implicated via orthology, IEA based on CYP2D6 (Hsa)
- Cyp2d3 (cytochrome P450, family 2, subfamily d, polypeptide 3): implicated via orthology, IEA based on CYP2D6 (Hsa)
- Cyp2d4 (cytochrome P450, family 2, subfamily d, polypeptide 4): implicated via orthology, IEA based on CYP2D6 (Hsa)
- Cyp2d5 (cytochrome P450, family 2, subfamily d, polypeptide 5): implicated via orthology, IEA based on CYP2D6 (Hsa)
- Dgka (diacylglycerol kinase, alpha): marker via orthology, IEA based on DGKA (Hsa)
- Disc1 (DISC1 scaffold protein): implicated via orthology, IEA based on DISC1 (Hsa) | marker via orthology, IEA based on DISC1 (Hsa)
- Dusp1 (dual specificity phosphatase 1): marker via orthology, IEA based on DUSP1 (Hsa)
- Eif4b (eukaryotic translation initiation factor 4B): marker via orthology, IEA based on EIF4B (Hsa)
- Fkbp5 (FKBP prolyl isomerase 5): implicated via orthology, IEA based on FKBP5 (Hsa)
- Foxp2 (forkhead box P2): implicated via orthology, IEA based on FOXP2 (Hsa)
- Gata1 (GATA binding protein 1): marker via orthology, IEA based on GATA1 (Hsa)
- Hspa1a (heat shock protein family A (Hsp70) member 1A): implicated via orthology, IEA based on HSPA1A (Hsa)
- Hspa1l (heat shock protein family A (Hsp70) member 1 like): implicated via orthology, IEA based on HSPA1L (Hsa)
- Htr1b (5-hydroxytryptamine receptor 1B): implicated via orthology, IEA based on HTR1B (Hsa)
- Htr2a (5-hydroxytryptamine receptor 2A): implicated via orthology, IEA based on HTR2A (Hsa)
- Htr2c (5-hydroxytryptamine receptor 2C): implicated, IDA PMID:16005997
- Il10 (interleukin 10): implicated via orthology, IEA based on IL10 (Hsa)
- Il3 (interleukin 3): marker via orthology, IEA based on IL3 (Hsa)
- Il5 (interleukin 5): marker via orthology, IEA based on IL5 (Hsa)
- Il6 (interleukin 6): implicated via orthology, IEA based on IL6 (Hsa)
- Lbp (lipopolysaccharide binding protein): marker via orthology, IEA based on LBP (Hsa)
- Marcks (myristoylated alanine rich protein kinase C substrate): marker via orthology, IEA based on MARCKS (Hsa)
- Mc1r (melanocortin 1 receptor): implicated via orthology, IEA based on MC1R (Hsa)
- Med12 (mediator complex subunit 12): implicated via orthology, IEA based on MED12 (Hsa)
- Nos1 (nitric oxide synthase 1): marker, IEP PMID:25001963
- Npy2r (neuropeptide Y receptor Y2): implicated via orthology, IEA based on NPY2R (Hsa)
- Nr3c1 (nuclear receptor subfamily 3, group C, member 1): implicated via orthology, IEA based on NR3C1 (Hsa)
- Nrg1 (neuregulin 1): marker via orthology, IEA based on NRG1 (Hsa)
- Ntrk2 (neurotrophic receptor tyrosine kinase 2): implicated via orthology, IEA based on NTRK2 (Hsa)
- Pawr (pro-apoptotic WT1 regulator): marker via orthology, IEA based on PAWR (Hsa)
- Pdyn (prodynorphin): marker via orthology, IEA based on PDYN (Hsa)
- Psme1 (proteasome activator subunit 1): marker via orthology, IEA based on PSME1 (Hsa)
- Psme1-ps1 (proteasome activator subunit 1, pseudogene 1): marker via orthology, IEA based on PSME1 (Hsa)
- Pten (phosphatase and tensin homolog): marker via orthology, IEA based on PTEN (Hsa)
- Raph1 (Ras association (RalGDS/AF-6) and pleckstrin homology domains 1): marker via orthology, IEA based on RAPH1 (Hsa)
- Slc5a7 (solute carrier family 5 member 7): marker via orthology, IEA based on SLC5A7 (Hsa)
- Slc6a4 (solute carrier family 6 member 4): implicated via orthology, IEA based on SLC6A4 (Hsa)
- Syn1 (synapsin I): marker via orthology, IEA based on SYN1 (Hsa)
- Tent5a (terminal nucleotidyltransferase 5A): marker via orthology, IEA based on TENT5A (Hsa)
- Tlr7 (toll-like receptor 7): marker via orthology, IEA based on TLR7 (Hsa)
- Tph2 (tryptophan hydroxylase 2): implicated via orthology, IEA based on TPH2 (Hsa)

Further genes annotated to more specific terms (6):
Pclo, Hap1, Gabrd, Adcy7, Tph1, Morc1

Disease: major depressive disorder
A depressive disorder that is characterized by at least two weeks of loss of interest or pleasure in normally enjoyable activities or depressed mood along with additional cognitive or somatic impairments such as appetite or weight changes, sleep difficulties, psychomotor agitation or retardation, fatigue or loss of energy, diminished ability to think or concentrate, feelings of worthlessness or excessive guilt, and suicidality.
Identifier: DOID:1470
Synonyms: involutional depression; involutional melancholia; involutional paraphrenia; involutional paraphrenias; involutional psychoses; involutional psychosis
Parent terms: is a depressive disorder
Child terms with annotated genes: melancholic depression (9)
